# MPHOSPH10

Organism: Homo sapiens
Source: Enrichr library BioPlex 2017
Set type: proteins that physically interact with the named protein or belong to its complex
Resource: http://bioplex.hms.harvard.edu/

Genes (10):
DGCR8, FGF3, FGF8, H1-6, RPL37A, RPS2, RRS1, SART3, ZC3HAV1, ZNF2
